GO0000375 rna splicing via transesterification reactions
Homo sapiens, miEAA, miRWalk GO mature

microRNAs (70):
hsa-miR-100-5p, hsa-miR-140-5p, hsa-miR-31-3p, hsa-miR-16-5p, hsa-miR-92b-3p, hsa-miR-24-3p, hsa-miR-484, hsa-miR-324-3p, hsa-miR-29c-3p, hsa-miR-1226-3p, hsa-let-7e-5p, hsa-miR-1-3p, hsa-miR-30c-5p, hsa-miR-326, hsa-miR-17-5p, hsa-miR-200a-3p, hsa-miR-23b-3p, hsa-miR-296-3p, hsa-miR-615-3p, hsa-miR-504-5p, hsa-miR-186-5p, hsa-miR-769-5p, hsa-miR-378a-3p, hsa-miR-532-3p, hsa-let-7c-5p,
hsa-miR-149-5p, hsa-miR-30a-5p, hsa-miR-193b-3p, hsa-miR-760, hsa-miR-27b-3p, hsa-miR-26b-5p, hsa-miR-106b-5p, hsa-miR-423-3p, hsa-miR-30a-3p, hsa-miR-124-3p, hsa-miR-93-5p, hsa-miR-125b-5p, hsa-miR-1180-3p, hsa-miR-23a-3p, hsa-miR-183-5p, hsa-miR-590-3p, hsa-miR-99a-5p, hsa-miR-10b-5p, hsa-miR-320a-3p, hsa-miR-21-5p, hsa-miR-196a-5p, hsa-miR-877-3p, hsa-miR-1229-3p, hsa-miR-92a-3p, hsa-miR-1301-3p,
hsa-miR-324-5p, hsa-miR-222-3p, hsa-miR-940, hsa-miR-361-5p, hsa-let-7b-5p, hsa-miR-503-5p, hsa-miR-200c-3p, hsa-miR-25-3p, hsa-miR-342-3p, hsa-miR-103a-3p, hsa-miR-744-5p, hsa-miR-423-5p, hsa-miR-1260b, hsa-miR-93-3p, hsa-miR-15b-5p, hsa-miR-221-3p, hsa-miR-148b-3p, hsa-miR-106a-5p, hsa-miR-10a-5p, hsa-miR-1913
